Disease: porokeratosis 8, disseminated superficial actinic type
Species: Homo sapiens
Database: GenCC gene-disease validity submissions
Identifier: MONDO:0014479

Genes (1):
- SLC17A9 (solute carrier family 17 member 9): limited (autosomal dominant, Labcorp Genetics (formerly Invitae)) PMID:25180256 PMID:29722423
